ubiquitin-specific protease binding
Homo sapiens, Gene Ontology annotations

Binding to a ubiquitin-specific protease.

Identifier: GO:1990381
Synonyms: deubiquitinase binding; deubiquitinating enzyme binding
Parent terms: is a protease binding
Aspect: molecular function
Evidence codes: IDA direct assay; IEA electronic annotation; IPI physical interaction

Genes annotated directly (19):
- SUMO1 (small ubiquitin like modifier 1): enables, IPI with USP25 PMID:18538659
- PTEN (phosphatase and tensin homolog): enables, IPI with OTUD3 PMID:26280536; IPI with USP13 PMID:26280536
- SELENOS (selenoprotein S): enables, IPI with ATXN3 PMID:17000876
- VCP (valosin containing protein): enables, IPI with USP25 PMID:22590560; IPI with ATXN3 PMID:22970133; IEA
- SART3 (spliceosome associated factor 3, U4/U6 recycling protein): enables, IPI with USP4 PMID:20595234; IPI with USP15 PMID:24526689
- CHMP3 (charged multivesicular body protein 3): enables, IPI with STAMBP PMID:18395747
- TIFAB (TIFA inhibitor): enables, IPI with USP15 (has input USP15) PMID:32101751
- NHERF4 (NHERF family PDZ scaffold protein 4): enables, IPI with UniProtKB:O88623-2 PMID:26756164
- BAG6 (BAG cochaperone 6): enables, IPI with USP13 PMID:24424410
- SYVN1 (synoviolin 1): enables, IPI with USP25 PMID:22590560; IPI with YOD1 PMID:24068323
- LCOR (ligand dependent nuclear receptor corepressor): enables, IPI with UniProtKB:P51784 PMID:29628311; IPI with USP22 PMID:29628311
- SPATA2 (spermatogenesis associated 2): enables, IDA PMID:27545878; IPI with CYLD PMID:27545878
- PRKN (parkin RBR E3 ubiquitin protein ligase): enables, IPI with ATXN3 PMID:24063750
- DERL1 (derlin 1): enables, IPI with ATXN3 PMID:17000876
- AMFR (autocrine motility factor receptor): enables, IPI with USP13 PMID:24424410
- PARK7 (Parkinsonism associated deglycase): enables, IPI with UniProtKB:B2RUR8 PMID:21097510; IPI with OTUD7B PMID:21097510
- RAD23A (RAD23 nucleotide excision repair protein A): enables, IPI with ATXN3 PMID:22970133
- CLTC (clathrin heavy chain): enables, IPI with UniProtKB:O88623-2 PMID:26756164
- MARCHF6 (membrane associated ring-CH-type finger 6): enables, IPI with UniProtKB:Q3UJD6 PMID:25088257
